iron-sulfur cluster assembly
Dictyostelium discoideum, Gene Ontology annotations

The incorporation of iron and exogenous sulfur into a metallo-sulfur cluster.

Identifier: GO:0016226
Synonyms: iron-sulphur cluster assembly
Parent terms: is a metallo-sulfur cluster assembly
Child terms with annotated genes: [2Fe-2S] cluster assembly (2)
Aspect: biological process
Evidence codes: IBA biological aspect of ancestor; IEA electronic annotation; ISS sequence or structural similarity

Genes annotated directly (6):
- DDB_G0279287 (cysteine desulfurase, mitochondrial precursor): involved in, ISS; IBA; IEA
- DDB_G0283003 (hypothetical protein): involved in, IEA
- fxn (hypothetical protein): involved in, IEA; ISS; IBA
- mhsp70 (hypothetical protein): involved in, IBA
- nfu1 (NIF system FeS cluster assembly domain-containing protein): involved in, IEA; ISS
- redC (NADPH-dependent diflavin oxidoreductase 1): involved in, IEA

Genes annotated directly: involved in, IEA; IBA (9):
- lyrm4 (LYR motif-containing protein 4)
- DDB_G0284809 (HesB/YadR/YfhF domain-containing protein)
- ciao1 (WD40 repeat-containing protein)
- nubp1 (nucleotide binding protein 1)
- rsc43 (hypothetical protein)
- nubpl (Mrp/NBP35 family protein)
- isca1 (hypothetical protein)
- DDB_G0285329 (nucleotide binding protein 1-like protein)
- nubp2 (nucleotide binding protein 2)

Further genes annotated to more specific terms (1):
DDB_G0280889
